Organism: Xenopus tropicalis
Source: Gene Ontology annotations
Aspect: biological process
Evidence codes: IBA biological aspect of ancestor; IEA electronic annotation

Genes annotated directly (6):
- ap1ar (adaptor related protein complex 1 associated regulatory protein): acts upstream of or within, IEA | involved in, IBA
- dop1a (DOP1 leucine zipper like protein A): acts upstream of or within, IEA
- dop1b (DOP1 leucine zipper like protein B): acts upstream of or within, IEA
- rab14 (RAB14, member RAS oncogene family): acts upstream of or within, IEA
- sort1 (sortilin 1): involved in, IBA
- sys1 (Sys1 golgi trafficking protein): involved in, IBA

GO term: Golgi to endosome transport
The directed movement of substances from the Golgi to early sorting endosomes. Clathrin vesicles transport substances from the trans-Golgi to endosomes.
Identifier: GO:0006895
Synonyms: Golgi to endosome vesicle-mediated transport; TGN to endosome transport; trans-Golgi to endosome transport
Parent terms: is a post-Golgi vesicle-mediated transport; is a cytosolic transport
